Blood cells, Pituitary glands
Mus musculus, singleCellBase

Subtypes: White blood cells
Papers: Single-Cell RNA Sequencing Reveals Novel Markers of Male Pituitary Stem Cells and Hormone-Producing Cell Types
Tissue: Pituitary glands

Markers, PMID 30335147 (1):
C1qa
